Transcription factor: ZNF766 (zinc finger protein 766)
Species: Homo sapiens
Database: ChEA3, GTEx co-expression library
Content: the 300 genes whose expression follows the factor's most closely across GTEx samples

Co-expressed genes (300):
KATNA1, CNOT10, R3HCC1L, TLK2, ATRIP, SNW1, POC5, TBP, OSER1, DDX19B, RNF168, ST7L, UIMC1, ARIH1, NUP98, SF3A1, ARID2, MED26, POLR3C, VCF1, KDM5A, IK, GIGYF2, WDR53, USP37,
BRAP, SENP1, ESCO1, BUD13, WAPL, TPR, ZNF646, GEMIN4, HOMEZ, GLE1, KIF27, RPP38, ZNF829, LRR1, ZNF20, TRIP12, KIAA0586, AHCTF1, ZNF574, SETDB1, ZNF563, RNF139, DCAF5, USP42, ZNF433,
GMPS, CEP350, METTL23, SAP130, TRIM39, ACTR5, PRMT2IP, ZNF628, CNTRL, NUP155, ZC3H10, USP1, CPSF3, DCAF1, TMEM202-AS1, METTL14, SWT1, NUP214, YBX1, RNF38, POLG2, POLR2D, NUP88, ANKAR, KDM3A,
FIP1L1, ZNF398, DCAF10, CCDC126, FANCM, LYAR, GPANK1, DBF4, C3orf38, HARBI1, PROSER3, NFATC3, TFDP2, TMF1, SIN3A, ITPRIPL1, ANKMY1, ZNF264, TMPO-AS1, HCFC2, EIF4ENIF1, RNF138, HBP1, UBE2R2, SF3A2,
SFMBT1, WBP11, TSSK4, HNRNPUL1, ZKSCAN4, GID4, DDX20, SMC3, DHX57, PSMF1, ZNF677, CSNK2B, CSNK2A2, CDK12, COIL, MAP3K14-AS1, ZNF525, MTHFSD, TBCCD1, ISG20L2, CEP162, CUL3, PSMG2, HERC5, FAM209B,
KAT7, CCDC174, ZBTB32, IPO5, KIF2C, H2AJ, YBEY, RFWD3, TRIM13, SUV39H2, AGBL3, ZFAND4, TPP2, MTPAP, ATP6V1E2, ADAT1, RAE1, PHF13, SLAIN2, FANCD2, SPATA3-AS1, CCNT1, ZNF570, FAM209A, DCST1,
UPF2, C19orf44, CNOT1, NDUFV2-AS1, USP7, CENPU, CUL1, SGF29, DUS2, BAG6, ZNF410, XRCC6, PCM1, UTP18, CDC14A, SLC6A16, ZFP91, EHMT1, SPMIP4, ALMS1, HROB, ACTL6A, USP32, MEX3C, ARRDC5,
BRPF1, INCA1, WDR20, VRK3, TEX56P, AKR1E2, DSN1, DDX39A, CEP76, MLLT10, RNF32, SYCE2, MRGBP, TDP1, FBXO43, ATF7IP, SIRPD, MCM8, TRAPPC8, H3-5, SPDYE1, DRG1, NBR1, CTNNBL1, PPM1G,
CATSPER1, C11orf65, RBM27, PIAS1, CSNK1G1, EDRF1, C12orf42, ZNF543, FBRS, TTC12, CCNK, IQCB1, CCDC116, IHO1, UBR5, G2E3, ZNF473, ANKRD61, NSUN4, ANKLE2, INTS6, MBD1, CEP63, RBM44, IQCN,
ZNF200, ZBTB20, SPDYA, NELFE, CEP152, CTDP1, TAF5, DNAH8, SMARCC1, ATP1A4, THUMPD3, KLHL10, SOFU1, RPL39L, PIPSL, PSORS1C1, ATP23, FAM238A, ZNHIT2, SPATA24, PP2D1, IPO4, BAG5, TBX18-AS1, ARMC12,
SUPT20H, C2orf42, KDM5B, HAUS8, MISFA, C1orf56, PABPC1, GTSF1, TOPORS, DCUN1D1, CNTD1, LRRC37A11P, CCDC7, ZNF345, ESS2, DYRK4, NRDC, FAM186B, DRICH1, ZNF487, ZSCAN5A, ALKBH3-AS1, AKNAD1, FAM217A, ATXN7L1,
RB1-DT, YY1AP1, KDM4D, NAA11, SAYSD1, MOCS3, SLC9B1, EHD1, DNAJC5B, TULP2, CDKN3, PAOX, CMTM2, LIG3, KDM1A, CPA5, FBXO25, LINC01095, C18orf21, VARS1, ACTL10, XRRA1, TRIM28, FBXO24, NUP153
